calcium ion homeostasis
Danio rerio, FishEnrichr library Phenotype GeneRIF Predicted zscore

Set type: genes predicted for the term from their co-expression with genes already linked to it

Genes (79):
- ism1 (isthmin 1)
- npc1 (Niemann-Pick disease, type C1)
- mcamb (melanoma cell adhesion molecule b)
- wls (Wnt ligand secretion mediator)
- jupa (junction plakoglobin a)
- erbb3a (erb-b2 receptor tyrosine kinase 3a)
- lgals2a (galectin 2a)
- myh9a (myosin, heavy chain 9a, non-muscle)
- slc7a7 (solute carrier family 7 member 7)
- clcn2c (chloride voltage-gated channel 2c)
- mafba (MAF bZIP transcription factor Ba)
- trpv1 (transient receptor potential cation channel, subfamily V, member 1)
- pak2a (p21 protein (Cdc42/Rac)-activated kinase 2a)
- ackr3b (atypical chemokine receptor 3b)
- gfpt1 (glutamine--fructose-6-phosphate transaminase 1)
- cnn2 (calponin 2)
- ajuba (ajuba LIM protein)
- col12a1b (collagen, type XII, alpha 1b)
- lyn (LYN proto-oncogene, Src family tyrosine kinase)
- lum (lumican)
- plod1a (procollagen-lysine, 2-oxoglutarate 5-dioxygenase 1a)
- notch2 (notch receptor 2)
- ctsk (cathepsin K)
- cd2ap (CD2 associated protein)
- slc20a1b (solute carrier family 20 member 1b)
- ybx1 (Y box binding protein 1)
- pitpnaa (phosphatidylinositol transfer protein, alpha a)
- wwtr1 (WW domain containing transcription regulator 1)
- mpeg1.1 (macrophage expressed 1, tandem duplicate 1)
- sdc2 (syndecan 2)
- rab11a (RAB11a, member RAS oncogene family)
- akt2 (AKT serine/threonine kinase 2)
- rhbg (Rh family B glycoprotein)
- creb3l2 (cAMP responsive element binding protein 3 like 2)
- pdgfrb (platelet-derived growth factor receptor, beta polypeptide)
- erbb2 (erb-b2 receptor tyrosine kinase 2)
- mvp (major vault protein)
- ctnna1 (catenin alpha 1)
- col18a1a (collagen type XVIII alpha 1 chain a)
- myo1cb (myosin Ic, paralog b)
- pkd2 (polycystic kidney disease 2)
- vclb (vinculin b)
- slc3a2a (solute carrier family 3 member 2a)
- rock2a (rho-associated, coiled-coil containing protein kinase 2a)
- mfng (MFNG O-fucosylpeptide 3-beta-N-acetylglucosaminyltransferase)
- vdac2 (voltage-dependent anion channel 2)
- kitlga (kit ligand a)
- itgav (integrin subunit alpha V)
- grhl1 (grainyhead like transcription factor 1)
- acvrl1 (activin A receptor like type 1)
- krt8 (keratin 8)
- dusp6 (dual specificity phosphatase 6)
- tnfrsf1a (tumor necrosis factor receptor superfamily, member 1a)
- rgs2 (regulator of G protein signaling 2)
- ppp2r3a (protein phosphatase 2, regulatory subunit B'', alpha)
- yap1 (Yes1 associated transcriptional regulator)
- mmp2 (matrix metallopeptidase 2)
- pax9 (paired box 9)
- fn1a (fibronectin 1a)
- lamb1a (laminin subunit beta 1a)
- foxi3a (forkhead box I3a)
- canx (calnexin)
- net1 (neuroepithelial cell transforming 1)
- fzd2 (frizzled class receptor 2)
- mmp14b (matrix metallopeptidase 14b (membrane-inserted))
- ifi30a (IFI30 lysosomal thiol reductase a)
- ephb4b (eph receptor B4b)
- stat3 (signal transducer and activator of transcription 3 (acute-phase response factor))
- grna (granulin a)
- sulf1 (sulfatase 1)
- atp1a1a.2 (ATPase Na+/K+ transporting subunit alpha 1a, tandem duplicate 2)
- foxq1b (forkhead box Q1b)
- plxnb2a.1 (plexin b2a, tandem duplicate 1)
- havcr1 (hepatitis A virus cellular receptor 1)
- cav1 (caveolin 1)
- il6st (interleukin 6 cytokine family signal transduce)
- wnt5b (wingless-type MMTV integration site family, member 5b)
- amotl2a (angiomotin like 2a)
- gna12a (G protein subunit alpha 12a)
